Transcription factor: ZIC1 (Zic family zinc finger 1)
Species: Homo sapiens
Database: ChEA3 tissue library, prostate
Content: genes co-expressed with the factor in samples of this tissue

Co-expressed genes (300):
ZIC4, POPDC3, PCDHB6, CALCR, SLC6A6, TLR6, NKX2-1, UCHL1, SDHAP3, MYBPH, PAQR9, BARHL2, MELTF, CT83, TMIE, PNMA2, ADRA1B, PCDHA3, HTATSF1P2, BCAN, SLCO4C1, SPINK2, ADD2, EDIL3, TREML3P,
KCNQ3, LHFPL4, KCNH1, UNC5CL, BST1, RNF212, KLF14, S100A13, PROK2, C1GALT1C1L, GLS, FOXD1, MFF, PRSS45P, NKX2-4, XCL2, TMCC2, CR1L, SBK3, NKD2, SLC25A21, GRAMD1B, BTC, PDE4A, ANXA2R,
DPY19L2P3, IGFBPL1, PF4, CCDC71L, OSMR, BNIP3P11, MYBL1, ANKDD1B, CD244, KIRREL2, HS3ST5, STAT4, RPL31P11, PRRT4, COCH, CHST13, CTD-2319I12.3, GPBAR1, TRNP1, LTB, GYPA, TIMP4, P2RY13, GZMA, LBX2,
AKR1B1, TMEM14B, RP11-379K17.5, SOX17, HK3, PRSS42P, C11orf86, CTC-224D3.1, ROPN1L, S100Z, SHC1, CXCR1, CETN4P, TREML4, GP9, ITLN1, PITX2, TMEFF1, HORMAD2, SMOX, B4GALNT1, CD200R1, TRIM54, ANKRD33B, GYPC,
SLC35G2, ZKSCAN8P1, SLC39A1, NNMT, ARL14EPL, SFTA3, SLC66A1LP, SHISA4, ZFYVE28, PLAAT1, KCNK15, TLR1, PRTFDC1, TAFA1, TMX1, LHX1, EPDR1, CYCSP6, YIPF7, CXCR2, NKX2-8, ADORA1, CLEC3B, GPR150, LTA,
NRROS, TRIM15, FGF17, UGT3A2, CHRNB1, ACTBP8, TSPO2, PCARE, AKR1E2, CNTNAP1, KIRREL1, GAPT, FCGR3B, KIFC3, NUAK2, ALDH3B1, TRIM10, SPATA9, EFHD2, DYSF, ARPC1B, DPY19L1, NCF1C, AC011380.8, PPBP,
MUSTN1, RP1-186E20.1, ATP10A, CYP26B1, GYPE, RPSAP71, TEC, GCA, PRKAG3, RP11-116B13.1, ABTB1, HMGA1P5, ZNF603P, DEFA8P, ABC7-481722F1.1, EGLN1, TRBV19, TRBV6-5, CTBP2P4, SHISA7, DOK1, FAM50B, RP11-252I14.2, XCL1, RPS27,
AC012358.4, LY6G6F, AL672296.1, BFSP2, RXRG, RHAG, TUBB8P7, SHOX2, AC019206.1, RP11-365F18.1, FAM162B, MYO3A, BCAT1, ANK1, PPP1R3G, IL4, PSORS1C2, MUC22, RP1-199J3.5, NCR3, SMCO1, LRRC61, STX11, RP11-427P5.3, STK32B,
TNFRSF10C, TREML1, NAT8B, NKAPL, CD8B, AC008592.3, FBXO40, NCF2, TREM1, CCR8, SGCE, IGHVII-44-3, MB21D2, LMX1A, MYL3, RP11-652G5.2, GIMAP1-GIMAP5, RP5-966M1.4, AC009238.8, DOK3, C6orf58, ZNF280A, CLDN22, MTRR, PRG4,
PON3, LRRC53, HEATR5A, CLCN1, PTCHD3P3, ACTL11P, BRDT, NAT8, OTOF, PRSS50, SLC6A3, NCF1B, ANKRD23, S100A1, SOFU1, CRIM1, GPR171, CLEC5A, MYOC, LRIT3, TRAT1, NLRC4, SPINK8, APBB2, MSTN,
NIFKP8, PLEK, YBX1P4, CKMT2, FMNL1, DUSP26, NCF1, GPSM3, CRYGN, MYOZ3, KLHL40, HHATL, TMOD4, YWHAEP7, MYOZ2, RP11-38C17.1, CHI3L1, CICP3, NMNAT3, APOBEC2, PLPPR3, THEMIS, TNIP2, PPP1R17, BTLA,
CIDEC, MYOM2, CX3CR1, SPTA1, RPL21P44, CFL2, ADAMTS19, RP11-532F6.2, RP1-13D10.3, RP11-411B10.4, GPR15, STK31, KRT8P13, HPSE, RP3-347M6.1, RP11-611L7.2, WI2-1896O14.1, LMO3, RNF175, TNFSF9, DMTN, FGFR4, RP11-168A11.4, RP11-397E7.4, CCL26
